Polystira nobilis: curated Gene Ontology annotations
Source: UniProt-GOA
Evidence codes: EXP inferred from experiment

extracellular region (cellular component, GO:0005576)
- P0DQY2 (Turritoxin F21-2): located in, EXP PMID:32592834
